Organism: Homo sapiens
Source: miEAA, NPInter precursor

microRNAs (3):
- hsa-mir-150
- hsa-mir-24-1
- hsa-mir-6807

microRNA set: P4HB
